leg skin
Mus musculus, Alliance of Genome Resources curated wild-type expression

Identifier: EMAPA:37352
Parent terms: is a hindlimb skin; part of leg
Child terms with annotated genes: lower leg skin (1)
Aspect: anatomical structure

Genes expressed here (1):
- Timp2 (tissue inhibitor of metalloproteinase 2): (TS25, RNA in situ) PMID:9325265

Further genes annotated to more specific terms (1):
Fgf10
